Organism: Homo sapiens
Source: ChEA3 tissue library, ovary
Content: genes co-expressed with the factor in samples of this tissue

Co-expressed genes (300):
AC010646.3, MESTP1, PARD6G, TCF3P1, MRM3P1, RP3-400B16.2, TLX1, RP1-228H13.2, RP11-93I21.2, SPDYE13, CIMIP4, KRTAP1-4, AKR1B1P8, RP11-141C7.3, GGT3P, EVA1C, HSPA2, ESPNP, AC138649.1, RP1-130G2.1, AC010642.2, TMEM190, RP1-20N18.10, FAM209A, RNF151,
SLC29A4P1, HTR6, ARNT, FLT4, GARIN1B, RP11-109L13.1, RP1-161N10.1, RP11-65J3.6, GRPEL2P3, HSD17B3, CYP4F32P, TUBA3D, CRHBP, ERHP2, ZBED1P1, CYP2R1, RP11-430H12.2, OR52E3P, RP11-444C12.1, TLR12P, PLXNA3, DAND5, RP11-727F15.14, OR7E5P, ISOC2,
CXorf51A, SLC46A1, RP11-56P9.5, RP11-457M11.6, AC009237.8, OR2A4, GSTM5, AVPR1B, SLC16A7, CALHM1, PBX4, RP11-395P16.1, CYP11B2, CAMK2A, DNAJC19P1, USP17L15, RP11-206L10.8, KCNJ18, CTC-518B2.8, RPL19P14, CBFA2T2, RPSAP65, DNAI7, PRKCD, HACE1,
SLC6A16, STK11IP, SCFD2, OR2AE1, TPM3P6, RP11-573M3.3, RP11-321N4.5, SSH3, TNFSF12-TNFSF13, KCNQ4, PTCHD3P3, XXBAC-BPG32J3.22, KRT17P2, RP11-481A20.8, OR2W3, SPATA31B1P, ZMAT3, ZBTB7C, DDX3P1, ZNF575, RP11-1348G14.1, BTNL2, RP11-505O17.1, C3orf80, RPL36P20,
TRIOBP, ACTL7B, DRC12, NOVA2, ANKRD35, IL10RB, OR7E22P, RP11-195F19.5, CTD-3105H18.16, RP11-403E24.1, CLDN23, RGS17P1, AQP6, ZNF83, KRT8P37, KRT8P34, CD180, VDAC1P3, SUB1P3, LRIT1, ACD, XX-FW81066F1.2, CNOT11, RP11-365F18.3, SIRPAP1,
SMIM29, POM121L1P, RP11-426L16.10, RP1-292B18.1, KBTBD11-OT1, SLC8A2, NSRP1P1, RP11-144M17.1, POM121L7P, SENP1, RP11-69H7.4, NDST3, C19orf44, RP5-937E21.8, ANKRD26P2, RP3-461F17.2, UNC93B5, RP1-283E3.4, SMPD4P1, RAB28, UBL5P4, CTC-320C6.1, AC006499.1, RP11-326L9.2, AC004062.2,
PGAM1P13, GOLGA2P4, FRG2MP, CYP4F30P, FUNDC2P4, CTD-2562G15.2, ARL5AP4, RP11-175B9.2, WASF1P1, TMEM210, RP11-433C9.3, CTD-2535P7.1, CNR2, FRG2DP, RPL32P34, BTBD6P1, HNRNPA1P5, DENND1A, TUBBP9, REXO1L12P, CNGA2, RPL32P9, AP000563.2, LHFPL6, ANKRD36P1,
RP11-24M17.5, NRBF2P3, LLNLF-176F2.1, AC092570.3, ANKRD11, AKR1E2, ZNF45, AURKB, KB-1592A4.16, DEFB132, RP11-460B17.1, RPL31P2, CCT4P2, WIPI2, RP4-566D2.1, AC011290.5, RP11-184C23.4, RP11-692M12.5, AP004290.1, VEGFA, RP11-507M3.1, KNOP1P2, RP4-614C10.1, THUMPD2, IGHV3-60,
PPP1R11P1, TMEM151B, LRRC10, YPEL5P1, HMGB3P9, SC22CB-1E7.1, RP11-543B16.2, PRDX2P4, SLC27A3, ZRSR2, BAGE2, RP11-435F17.3, NCAPD3, AC022210.2, RP11-121C6.4, GRM1, SLC25A38, TUBA3C, TMEM174, NUTM2B, AC073610.5, OR2B8, PRORY, AHI1, PCDHA10,
RP11-551L14.8, VSIG8, RP11-151G12.2, SLC7A3, FTMT, CD52, LL22NC03-24A12.9, STK24, OR7E104P, GOLGA2P9, GLULP6, TEKT5, OR51S1, OR10J7P, RP11-15E1.4, ABCD1P5, LOC100421166, RP11-39H3.1, AC245100.1, DMPK, TPI1P1, PHB1P4, CYP4F27P, RNF183, IGHMBP2,
RP11-162O14.1, RP11-162O14.2, DNM1P47, RP11-274B21.1, RP11-447L10.1, STPG4, FOXP3, LRFN1, ABC13-47488600E17.1, SYNE3, PPP1R2C, MSLNL, PRSS48, SLC39A9, PRAMEF32P, HNRNPA1P29, TLK2, RPS4XP16, IZUMO1R, NMD3P2, RP11-1023L17.2, ATXN7L1, EEF1DP3, AC019084.7, BLNK,
PTENP1, IGFBP5, TNS1, UGT2A1, FGF20, SLC4A1APP1, SUMO2P6, GRPEL2P1, ARHGEF10, RP11-247I13.3, GAPDHP52, FZD2, FLT1, PHF5AP1, PILRB, GOLIM4, IGLV1-36, CLEC18C, MAGEB6, AC015688.3, RPEP4, C10orf120, KCNV1, IGHV3OR16-10, RP11-51E20.1

Transcription factor: ZNF223 (zinc finger protein 223)
